Disease: neurodevelopmental disorder with behavioral abnormalities and childhood-onset spastic paraplegia
Species: Danio rerio
Database: Alliance of Genome Resources disease annotations
Description: A hereditary spastic paraplegia characterized by mild global developmental delay apparent from infancy, with mildly delayed walking and speech acquisition, mildly impaired intellectual development, behavioral abnormalities, and age-dependent, slowly progressive spastic paraplegia late in the first decade, resulting in gait abnormalities but not loss of ambulation, that has material basis in homozygous mutation in the TBCB gene on chromosome 19q13.
Identifier: DOID:0070718
Synonyms: NEDBSPG
Parent terms: is a autosomal recessive disease; is a hereditary spastic paraplegia
Evidence codes: IEA electronic annotation

Associated genes (1):
- tbcb (tubulin folding cofactor B): implicated via orthology, IEA based on TBCB (Hsa)
